acyltransferase activity, acyl groups converted into alkyl on transfer
Homo sapiens, Gene Ontology annotations

Catalysis of the transfer of an acyl group from one compound (donor) to another (acceptor), with the acyl group being converted into alkyl on transfer.

Identifier: GO:0046912
Synonyms: acyltransferase, acyl groups converted into alkyl on transfer; transferase activity, transferring acyl groups, acyl groups converted into alkyl on transfer
Parent terms: is a acyltransferase activity
Child terms with annotated genes: ATP citrate synthase activity (1); hydroxymethylglutaryl-CoA synthase activity (2); malate synthase activity (1); citrate synthase activity (1)
Aspect: molecular function
Evidence codes: IEA electronic annotation

Genes annotated directly (2):
- ACLY (ATP citrate lyase): enables, IEA
- CS (citrate synthase): enables, IEA

Further genes annotated to more specific terms (3):
- HMGCS1 (3-hydroxy-3-methylglutaryl-CoA synthase 1)
- CLYBL (citramalyl-CoA lyase)
- HMGCS2 (3-hydroxy-3-methylglutaryl-CoA synthase 2)
